Organism: Gallus gallus
Source: Gene Ontology annotations
Aspect: molecular function
Evidence codes: IBA biological aspect of ancestor; IEA electronic annotation; ISS sequence or structural similarity

Genes annotated directly (3):
- PRDX6 (peroxiredoxin 6): enables, IEA; ISS
- PLA2G15 (phospholipase A2 group XV): enables, IBA; IEA
- HRASLS (HRAS like suppressor): enables, IBA

Genes annotated directly: enables, IEA (11):
- A0A8V0ZHX9
- A0A8V0ZLT6
- ABHD1 (abhydrolase domain containing 1)
- PLA2G12B (phospholipase A2 group XIIB)
- PLA2G2A (phospholipase A2 group IIA)
- PLA2G2E (phospholipase A2 group IIE)
- PLA2G6 (phospholipase A2 group VI)
- PLA2G7 (phospholipase A2 group VII)
- PNPLA2 (patatin like phospholipase domain containing 2)
- PNPLA4 (patatin like phospholipase domain containing 4)
- PROCA1 (protein interacting with cyclin A1)

Genes annotated directly: enables, IEA; IBA (18):
PLB1, PLA2G4F, PLA2G10L, PLA2G12A, LOC428870, LOC423229, LOC423226, OC90, PLA2G5, LOC771560, LOC771552, PLA2G4EL2, PLA2G4B, A0A8V1A6N8, PLA2G10, PLA2G4A, ABHD3, PLA2G4EL6

GO term: A2-type glycerophospholipase activity
A glycerophospholipase activity that cleaves the fatty acid attached to the sn-2 position of the glycerol group of a glycerophospholipid. Substrates include phosphatidylcholine, phosphatidylethanolamine, choline plasmalogen and phosphatides.
Identifier: GO:0004623
Synonyms: phospholipase A2 activity
Parent terms: is a glycerophospholipase activity; is a carboxylic ester hydrolase activity
